Organism: Caenorhabditis elegans
Source: WormEnrichr library Phenotypes WormBase 2018
Set type: genes associated with a phenotype

Genes (66):
- 21ur-12960 (ncRNA)
- aak-1 (5'-AMP-activated protein kinase catalytic subunit alpha-1)
- aak-2 (5'-AMP-activated protein kinase catalytic subunit alpha-2)
- arl-5 (ADP-ribosylation factor-like protein 5)
- atx-2 (Ataxin-2 homolog;Sm domain-containing protein)
- capg-1 (Condensin complex subunit capg-1)
- capg-2 (CAP-G condensin subunit)
- ccf-1 (CCR4-NOT transcription complex subunit 7)
- cdc-25.1 (M-phase inducer phosphatase cdc-25.1)
- cdk-1 (Cyclin-dependent kinase 1)
- cgh-1 (ATP-dependent RNA helicase cgh-1)
- cid-1 (4Fe-4S ferredoxin-type domain-containing protein)
- cki-1 (Cyclin-dependent kinase inhibitor 1)
- cul-5 (Cullin-5)
- D2045.5 (non-specific serine/threonine protein kinase)
- eef-1A.1 (Elongation factor 1-alpha)
- emb-1 (Anaphase-promoting complex subunit emb-1)
- epn-1 (ENTH domain-containing protein)
- fbf-1 (Fem-3 mRNA-binding factor 1)
- fbf-2 (Fem-3 mRNA-binding factor 2)
- fog-1 (RRM domain-containing protein)
- folt-1 (Folate transporter 1)
- gld-1 (Female germline-specific tumor suppressor gld-1)
- gld-2 (Poly(A) RNA polymerase gld-2;polynucleotide adenylyltransferase)
- glp-1 (glp-1/Notch intracellular domain)
- glp-4 (Valine--tRNA ligase)
- gls-1 (Germline survival defective-1)
- gon-1 (A disintegrin and metalloproteinase with thrombospondin motifs gon-1;Peptidase M12B domain-containing protein)
- him-14 (MutS protein homolog him-14)
- his-24 (Histone 24)
- hsp-1 (Heat shock protein hsp-1)
- ints-1 (Integrator complex subunit 1 RPB2-binding domain-containing protein)
- K10D2.5 (uncharacterized protein)
- kle-2 (Condensin-2 complex subunit kle-2)
- lag-1 (Suppressor of hairless protein homolog)
- lag-2 (Protein lag-2)
- let-355 (RNA helicase)
- let-367
- let-513
- let-544
- let-545
- mdf-1 (uncharacterized protein)
- meg-1 (Protein meg-1)
- mes-1 (Protein mes-1)
- misc-1 (Mitochondrial 2-oxoglutarate/malate carrier protein)
- mpk-1 (Mitogen-activated protein kinase mpk-1)
- mre-11 (Double-strand break repair protein mre-11)
- mrg-1 (Mortality factor related protein 1)
- msh-4 (pseudo)
- nos-2 (Nanos-type domain-containing protein)
- nst-1 (Guanine nucleotide-binding protein-like 3 homolog)
- pab-1 (Polyadenylate-binding protein)
- pop-1 (Protein pop-1)
- prg-1 (Piwi-like protein 1)
- pro-2 (Nucleolar complex protein 2 homolog)
- pro-3 (Protein SDA1 homolog)
- rpoa-2 (DNA-directed RNA polymerase I subunit RPA2 homolog)
- sel-8 (Protein lag-3)
- sma-2 (Dwarfin sma-2;MH2 domain-containing protein)
- smc-4 (Structural maintenance of chromosomes protein 4)
- smn-1 (Tudor domain-containing protein)
- spk-1 (Serine/threonine-protein kinase spk-1)
- T02G5.11 (pseudo)
- T23G11.10 (uncharacterized protein)
- tat-5 (Phospholipid-transporting ATPase;putative phospholipid-transporting ATPase tat-5)
- W05B2.3 (pseudo)

Set: germline proliferation variant WBPhenotype:0000823
